# DNA replication

Organism: Mus musculus
Source: miEAA, KEGG mature

microRNAs (32):
mmu-miR-101c, mmu-miR-10a-5p, mmu-miR-10b-5p, mmu-miR-1195, mmu-miR-1199-5p, mmu-miR-126a-5p, mmu-miR-133a-3p, mmu-miR-136-5p, mmu-miR-139-5p, mmu-miR-17-5p, mmu-miR-187-3p, mmu-miR-1a-3p, mmu-miR-201-5p, mmu-miR-206-3p, mmu-miR-24-3p, mmu-miR-290a-5p, mmu-miR-292a-5p, mmu-miR-298-5p, mmu-miR-301b-3p, mmu-miR-3065-5p, mmu-miR-3089-5p, mmu-miR-339-5p, mmu-miR-3473d, mmu-miR-350-3p, mmu-miR-376a-3p,
mmu-miR-541-5p, mmu-miR-674-5p, mmu-miR-706, mmu-miR-709, mmu-miR-804, mmu-miR-876-5p, mmu-miR-881-3p
